# intestinal folate absorption (GO:0098829)

Organism: Homo sapiens
Source: miEAA, GO Annotations indirect mature

microRNAs (31):
- hsa-miR-561-3p
- hsa-miR-301a-3p
- hsa-miR-4511
- hsa-miR-19a-3p
- hsa-miR-6895-5p
- hsa-miR-580-3p
- hsa-miR-527
- hsa-miR-6793-3p
- hsa-miR-130a-3p
- hsa-miR-301b-3p
- hsa-miR-130b-3p
- hsa-miR-8081
- hsa-miR-3666
- hsa-miR-629-3p
- hsa-miR-6867-3p
- hsa-miR-4713-5p
- hsa-miR-6814-5p
- hsa-miR-449b-3p
- hsa-miR-3682-5p
- hsa-miR-454-3p
- hsa-miR-1238-5p
- hsa-miR-18a-3p
- hsa-miR-6844
- hsa-miR-4295
- hsa-miR-4658
- hsa-miR-518a-5p
- hsa-miR-4758-5p
- hsa-miR-1909-5p
- hsa-miR-138-1-3p
- hsa-miR-19b-3p
- hsa-miR-6790-5p
